Organism: Homo sapiens
Source: Harmonizome dataset GeneRIF Biological Term Annotations
Set type: biological term
Association: gene-biological term associations from literature-supported statements describing functions of genes
Measurement: association by literature curation

Genes (57):
ABCB1, ABCC2, AGTR1, BCL11A, BCL2, BGLAP, CCL2, CCN2, CD40LG, CFH, COL1A1, CRP, CXCL8, CYP3A4, DHCR24, DMP1, EAF2, EDN1, F10, F2, F3, F7, FADS1, HMGCR, HMOX1,
IL1B, IL6, KLF1, KLF2, LDLR, LPA, MAPK1, MMP1, MMP2, MMP9, MTHFR, NFKB1, NOS3, PLA2G7, PLAUR, PON1, PPARA, PPARG, RBP4, RELA, RETN, ROCK1, SERPINE1, SLCO1B1, SREBF1,
SREBF2, TLR2, TLR4, TSC2, VCAM1, VWF, WT1

Gene set: simvastatin
A fatty acid ester comprising a dihydroxyheptanoic acid unit condensed into a lactone; a partially reduced naphthalene structure; and a 2,2-dimethylbutyric acyl substituent at C17. It is used as a cholesterol-lowering and anti-cardiovascular disease drug. (Chemical Entities of Biological Interest Ontology, CHEBI_9150)
